Organism: Homo sapiens
Source: Enrichr library PFOCR Pathways 2023
Set type: genes read from a pathway figure of a published paper
Resource: https://pfocr.wikipathways.org/

Genes (10):
CHEK1, RRM2, CCNB2, CCNB1, CCNB1-PS, CDK1, CASP8, CHEK2, MKI67, GTSE1

Gene set: PMC6775696 F11
Study: PMC6775696
